# flumazenil

Organism: Homo sapiens
Source: DSigDB
Evidence: ChEMBL activity

Targets (2):
- CYP2C19 (cytochrome P450 family 2 subfamily C member 19): Potency 1584.9 nM; AC50 1584.89 nM
- NFE2L2 (NFE2 like bZIP transcription factor 2): Potency 2059.6 nM
